# ZNF501 (zinc finger protein 501)

Organism: Homo sapiens
Source: ChEA3 tissue library, liver
Content: genes co-expressed with the factor in samples of this tissue

Co-expressed genes (300):
ZC2HC1A FKBP14 TSNAX-DISC1 KLHL9 HTR7 MKRN2 TRAM1L1 MSANTD4 C8orf48 ZBED8L YIPF5 P4HA2 PLAGL1 KCNIP4 DEGS1 REXO2 DESI2 ARMCX1 GPX8 CEP15 CAPNS2 TLCD5 RECK SAMTOR HSPA13
NUDT11 ZNF502 ZNF287 POGLUT2 ZNF354C SCRN1 TMEM237 RP11-640B6.1 ZNF425 LAYN TMEM43 MB21D2 VEZF1 PIH1D2 WDR41 ZFP37 PFN2 ZW10 ZNF816-ZNF321P ZNF229 CALU TMEM216 CBX3P3 COPS8 ZSCAN12
ARMCX2 ZNF17 DYNC1I2 TAF7 ZNF625-ZNF20 RAB23 GOPC PWP1 FAM218A TMED3 TRIM61 RINT1 LINC02572 ULK2 ZBED8 SMARCE1 SEMA3C MED20 RANBP6 COPB2 NECAB1 ZFR PTPN14 NOC3L CCL7
COG5 UBASH3B MCMBP PCDHGA11 ADAM18 DCAF4 ZNF677 ZFP69B SPTLC1 RPL17P43 RP11-151G12.2 FKBP7 NEK7 ANXA1 CFAP300 ZNF45 CRYAB RBM12 SNAI2 HSPE1-MOB4 ZCWPW2 EXOC1 ZNF484 HDAC2 ZUP1
ZNF879 RP11-366M4.11 FSTL1 SYPL1 ARCN1 ZNF311 SYNGR3 GNPDA2 ZBTB6 TES WWTR1 ADAM9 RYK ETAA1 MFAP1 COPG2 YWHAQ NEK11 RP11-474L23.3 FBN1 BFAR DCAF17 CBX3 RAB5A PYGO1
LUM INA WDFY1 CCDC43 ASAP2 TBX18 RP11-173M1.5 ZNF14 CLIC4 DIRC1 POLR2M SH3GLB1 RP11-526D8.11 BCLAF1 ITGB1BP1 TMEM190 POLR2B IQCB1 COL1A2 PPP2R3A ZNF286A C4orf46 SLFN12 BTBD7 TRAFD1
GLMN CH17-140K24.8 NIPAL3 ZNF607 TBC1D19 CNPY4 TMEM263 ZFP82 GALNT7 P3H3 PRR16 CDC23 DDX50 PKMP3 SLIT2 IFT52 WFDC10B RNF133 IKBIP EIF2S1 NAA35 ZNF880 DCUN1D5 FANK1 BBS7
CALML5 NACAD RP11-411B10.8 RARS2 PRRC1 PIGK GYG1 MAGEE1 MOXD1 MEIS3P1 SEPTIN2 TMOD4 BCAS2 POLR3D ZNF398 SPRTN CFAP184 ANKIB1 ADSS2 RASA1 RP11-119H12.5 RNF20 GTF3C4 PLEKHA8 BRAP
TUSC3 MINDY2 PMP22 PRKCI HSF2 TMEM243 RP11-570P14.1 COG6 PRNP TRPC1 ZBTB26 ZNF230 RP4-799G3.1 SUPT3H IGFBP6 BTBD10 IGFBP3 MARVELD1 NKAPD1 GPX7 NUDCD1 ZNF827 ZSCAN25 COX4I1P1 RP11-640N20.6
RP11-91P24.3 CCDC184 VPS35 EXOC6B MCRIP2P1 GSDME PALM2AKAP2 PAM ZKSCAN8P1 THAP12 TAX1BP1 RP11-69I13.1 CTF1 PDCD1LG2 RP11-529A4.4 CCIN ZFP69 MFAP4 PKDREJ IL33R NUP54 KRT17P2 RP3-382I10.3 DSTN TYRP1
RPGRIP1L TMEM168 CCDC80 KDM5B RP11-318K12.3 BTBD17 RAB22A XXYLT1 COPB1 ZNF624 SERPINE2 ZNF485 DNAJB4 SPARC SPRR2E TVP23CP1 AP3B1 STXBP6 POLH ZNF800 RP3-415N12.1 OR10A2 RP11-156P1.2 TMSB15B DLK1
ATMIN CMTM3 WDR47 ZNF146 RP11-507K13.6 LOX POGLUT3 RPSAP69 RALA COX7A2P2 RARS1 RP11-760D2.12 ST6GALNAC3 RPS15AP32 ZNF660 RP11-195F19.29 SMU1 GCC1 EPHA4 RP11-312J18.5 AP4M1 BAMBI ZNF12 ZKSCAN5 FAM90A11
